Organism: Homo sapiens
Source: KEA3, ARCHS4.coexp library
Content: genes co-expressed with the kinase across public RNA-seq samples

Co-expressed genes (300):
AHCTF1, ERBIN, TWF1, DDX11L9, TIA1, UBR5, MED13, IPO7, ANKRD50, ITPRID2, KCTD20, TRAM1, CCDC117, MMD, ADAM9, AP1G1, GLCE, WDR44, SLC25A40, SLAIN2, PAPOLA, VAMP7, PABIR2, ZFP91, ERI2,
NEK7, ADAM10, PTBP3, CLIC4, RB1, PLCB1, STX7, PICALM, STAG1, PTPN11, CLEC1B, RC3H2, CEP170, PTPN12, FRS2, FNBP1L, DENND4C, WDR26, SEC24A, CLTC, SP1, AP2B1, ENKUR, CD2AP, UHMK1,
PLEKHA8, TRPM7, LIMS1, MAPK6, MTPN, RUFY1, BLTP2, KDM5B, ZBTB34, PRKAR2B, MBOAT2, RPS20P25, NUFIP2, LY6G6F, RAD23B, ZC3H11A, MOB1A, TNKS2, FBXO28, ZNF367, NIN, AMOTL1, SHOC2, GPD2, FEM1B,
TUBB1, GPBP1L1, FAM13B, EIF2AK1, MED13L, PF4V1, LYPLA1, TMX1, PANK3, TSPAN33, TREML1, CAPRIN1, MFAP3L, ZMYND11, DCLRE1A, SPCS3, NAP1L1, RNF169, KCTD3, RAB10, XK, SLK, SLC38A1, CTNNB1, PIK3CB,
H2AC6, CFAP161, ANO6, VWA8, CXCR2P1, ZNF185, ASCC3, TPM4, CANX, CGGBP1, TRIP12, SLC30A1, LARP4, AQP10, XPOT, PCMTD1, DICER1, TPT1P8, AP1S2, GALNT1, NAT8B, SLFN14, TANC2, ARL5B, STRN,
CPD, BPNT2, ACAP2, FAM120A, TM9SF3, RGS18, KIF28P, MARCHF7, GP1BA, HECTD1, UBQLN1, TNPO1, ALOX12, RANBP6, NPTN, TCEA1, YWHAZ, CNOT1, TM9SF2, ACTR2, PDE5A, DDX11L2, PPM1A, NUP58, CDC50A,
USP12, CAPZA2, FTLP19, NCOA4, ZBTB33, RBM12, LGALSL, PDS5A, SCAF8, UBE2H, ATP13A3, SMARCAD1, LRRC58, ZNF24, PAK2, CMTM5, PPP4R2, MAP3K7CL, XPO1, ITGAV, FAM199X, SPX, TXNDC16, MOB1B, GSK3B,
G3BP2, BMP6, MBNL1, CLCN3, MLH3, PF4, BEND6, PTCRA, RNF11, NUDT21, TAOK1, OSBPL8, KIF2A, RHOBTB1, AFF4, FAM91A1, ATP11B, HS2ST1, VCL, KPNA4, FAR1, PPP4R3B, PPBP, FAM8A1, CAB39,
DMXL1, HSPA13, PPP1CC, RYBP, TMED8, PGRMC1, NT5C3A, RAB11A, PI4K2B, SLC25A24, SELP, NCKAP1, NARS1, DHX40, EXOC5, EIF4B, ARHGEF12, LRBA, ITGB3, CTDSPL, AZIN1, ITGB1, KIF5B, F13A1, SH3BGRL2,
MPP7, PRKAR1A, SYPL1, SEMA3C, CORO1C, SH3BGRL, TMED7, IGLV1-62, FRMD3, DDX11L10, TMOD3, ARCN1, FNDC3A, E2F6P4, SRSF1, OPA1, TMPO, RAB27B, NRAS, PTP4A2P2, SLC25A46, BTBD1, PTGS1, ELOVL7, MTFR1,
EIF4G2, NBPF1, DHX9, ARMCX3, CD164, CCDC6, KIDINS220, BZW1, PIK3CA, PRKACB, ENDOD1, ARHGAP6, TRIM40, DNAJC13, DAPP1, PIK3C2A, CSGALNACT2, ZNF664, TRERF1, YES1, RALGAPA1, SPOPL, UBP1, RAD21, SEL1L,
ATMIN, NRIP1, MTMR12, ZBTB44, ZDHHC20, CAND1, DYRK1A, IQGAP1, ZNRF2, RAB6A, MIB1, GABPA, RIOK3, CERS6, MAX, STXBP5, STT3B, ZMYM4, PRKCI, GP9, GNA13, CMPK1, CSDE1, CAVIN2, PPBPP2

Kinase: SCYL2 (SCY1 like pseudokinase 2)
